EIF4A1 (Homo sapiens): relations recorded in curated interaction databases

EIF4A1 interacts with AAR2 (BioGRID) [PMID 28515276]; ABCC2 (BioGRID) [PMID 22939629]; ABCE1 (BioGRID) [PMID 35271311]; ACE2 (BioGRID) [PMID 36584595]; ACLY (BioGRID) [PMID 27664236]; ACTC1 (BioGRID) [PMID 30890647]; ADRB2 (BioGRID) [PMID 23798571]; AGR2 (BioGRID) [PMID 30575818]; AHCY (IntAct) [PMID 28877994]; AIMP2 (BioGRID) [PMID 35546148]; AKT1 (BioGRID) [PMID 16027165]; ANG (IntAct) [PMID 28777577]; ANKRD55 (BioGRID) [PMID 31620119]; ANLN (BioGRID) [PMID 31586073]; ANO7 (BioGRID) [PMID 32176628]; AR (BioGRID) [PMID 32814769]; ASCC1 (BioGRID) [PMID 35271311]; ASXL1 (BioGRID) [PMID 36180891]; ASXL2 (BioGRID) [PMID 36180891]; ATF1 (BioGRID) [PMID 25192599]; ATG4B (BioGRID) [PMID 35271311]; ATP5F1A (BioGRID) [PMID 22939629]; ATP6V1A (BioGRID) [PMID 22939629]; ATXN2 (BioGRID) [PMID 29395067, 35271311]; AURKB (BioGRID) [PMID 31586073].
EIF4A1 interacts with BAG1 (BioGRID) [PMID 34428256]; BAP1 (BioGRID) [PMID 35446349]; BIRC2 (BioGRID) [PMID 35271311]; BIRC3 (BioGRID) [PMID 30948266]; BMI1 (IntAct) [PMID 34316702]; BRD4 (BioGRID) [PMID 31239290, 32416067]; BSG (BioGRID) [PMID 34709727]; BTF3 (BioGRID) [PMID 33644029]; BTRC (BioGRID) [PMID 36199071]; CALCOCO2 (BioGRID) [PMID 33545068]; CAND1 (BioGRID) [PMID 21145461]; CAP2 (BioGRID) [PMID 35831314]; CAPRIN1 (BioGRID) [PMID 35271311]; CAPZB (BioGRID) [PMID 35271311]; CASP9 (IntAct/BioGRID) [PMID 31980649]; CBLL1 (IntAct/BioGRID) [PMID 36266428]; CCDC8 (BioGRID) [PMID 24711643]; CCNF (BioGRID) [PMID 36114006]; CCT5 (BioGRID) [PMID 35831314]; CD74 (IntAct/BioGRID) [PMID 30833792]; CD81 (BioGRID) [PMID 23463506]; CDC5L (IntAct/BioGRID) [PMID 20467437]; CDK2 (BioGRID) [PMID 21319273]; CENPA (IntAct/DIP/BioGRID) [PMID 20080577]; CFTR (IntAct) [PMID 36012204].
EIF4A1 interacts with CHD1L (BioGRID) [PMID 19661379]; CHD3 (BioGRID) [PMID 28977666]; CHD4 (BioGRID) [PMID 28977666]; CHMP4B (BioGRID) [PMID 31586073]; CHMP4C (BioGRID) [PMID 31586073]; CIC (BioGRID) [PMID 29844126]; CIT (BioGRID) [PMID 31586073]; CNOT3 (BioGRID) [PMID 29395067]; COPS5 (BioGRID) [PMID 21145461]; CRY1 (BioGRID) [PMID 25756610]; CRY2 (BioGRID) [PMID 25756610]; CTCF (BioGRID) [PMID 30459231]; CTNNA1 (BioGRID) [PMID 35831314]; CTTN (IntAct) [PMID 28877994]; CUL1 (BioGRID) [PMID 21145461]; CUL3 (BioGRID) [PMID 21145461, 35563538]; CUL7 (BioGRID) [PMID 24711643]; DDX17 (DIP) [PMID 20080577]; DDX3X (IntAct/DIP/BioGRID) [PMID 20080577, 22872150, 29395067]; DDX5 (DIP/BioGRID) [PMID 20080577, 35831314]; DDX6 (BioGRID) [PMID 35271311]; DOT1L (BioGRID) [PMID 35850772]; DRG1 (BioGRID) [PMID 35271311]; DSP (DIP) [PMID 20080577]; DUX4 (BioGRID) [PMID 26816005].
EIF4A1 interacts with DUX4L9 (BioGRID) [PMID 26816005]; DYRK2 (IntAct) [PMID 32707033]; ECT2 (BioGRID) [PMID 31586073]; EDRF1 (BioGRID) [PMID 35271311]; EEF1A1 (BioGRID) [PMID 22939629]; EEF2 (BioGRID) [PMID 22939629]; EFTUD2 (BioGRID) [PMID 28515276]; EGLN3 (BioGRID) [PMID 26972000]; EIF2S1 (BioGRID) [PMID 35271311]; EIF2S3 (BioGRID) [PMID 35271311]; EIF3A (IntAct/BioGRID) [PMID 17353931, 28514442, 29395067, 33961781]; EIF3B (IntAct/BioGRID) [PMID 16541103, 17053147, 28514442, 29395067, 33961781, 35271311]; EIF3C (IntAct/BioGRID) [PMID 28514442, 29395067, 33961781]; EIF3D (IntAct/BioGRID) [PMID 28514442, 33961781]; EIF3E (IntAct/BioGRID) [PMID 26496610, 28514442, 33961781]; EIF3F (BioGRID) [PMID 35271311]; EIF3G (BioGRID) [PMID 29395067, 33961781, 35271311]; EIF3H (IntAct/BioGRID) [PMID 28514442, 33961781]; EIF3I (IntAct/BioGRID) [PMID 28514442, 29395067, 33961781, 35271311]; EIF3M (IntAct/BioGRID) [PMID 28514442, 33961781]; EIF4A2 (IntAct/BioGRID) [PMID 22939629, 26344197, 28514442, 29395067, 33961781]; EIF4A3 (IntAct/BioGRID) [PMID 28514442, 33961781]; EIF4B (BioGRID) [PMID 22939629, 29395067]; EIF4E (IntAct/BioGRID) [PMID 16648488, 17353931, 22586265, 24981860, 28514442, 29395067 and 3 more]; EIF4E2 (DIP) [PMID 22678294].
EIF4A1 interacts with EIF4E3 (IntAct/BioGRID) [PMID 28514442, 33961781]; EIF4ENIF1 (BioGRID) [PMID 29395067]; EIF4G1 (BIND/IntAct/DIP/BioGRID/HPRD) [PMID 9418880, 11408474, 16541103, 16648488, 16932749, 17053147 and 15 more]; EIF4G2 (IntAct/DIP/BioGRID/HPRD) [PMID 10611228, 16166382, 16932749, 22939629, 23478064, 28514442 and 3 more]; EIF4G3 (BIND/IntAct/BioGRID/HPRD) [PMID 9418880, 17353931, 22939629, 28514442, 29395067, 33961781 and 1 more]; EIF4H (IntAct/BioGRID) [PMID 19203580, 22939629]; EIF5 (BioGRID) [PMID 35271311]; ENY2 (BioGRID) [PMID 35271311]; EPAS1 (IntAct/DIP) [PMID 22678294]; ERO1A (BioGRID) [PMID 35831314]; ESR1 (IntAct/BioGRID) [PMID 20348541, 21182205, 31527615]; ESR2 (BioGRID) [PMID 29509190]; EZH2 (BioGRID) [PMID 36517590]; FAF1 (BioGRID) [PMID 28443643]; FAM107A (BioGRID) [PMID 28604741]; FANCD2 (BioGRID) [PMID 31180492]; FAS (BioGRID) [PMID 34917906]; FBXO6 (BioGRID) [PMID 22268729]; FBXW7 (BioGRID) [PMID 33658012]; FLNA (DIP) [PMID 20080577]; FN1 (IntAct/BioGRID) [PMID 19738201]; FNDC3A (BioGRID) [PMID 32963011]; FOLR1 (BioGRID) [PMID 34185411]; FOXO1 (BioGRID) [PMID 36964488]; FTCD (IntAct) [PMID 35914814].
EIF4A1 interacts with FUS (IntAct/BioGRID) [PMID 23681068, 25192599]; FZR1 (BioGRID) [PMID 33306668]; G3BP1 (BioGRID) [PMID 26777405]; G3BP2 (BioGRID) [PMID 29395067, 35271311]; GABARAP (IntAct) [PMID 20562859]; GABARAPL1 (IntAct) [PMID 20562859]; GABARAPL2 (IntAct) [PMID 20562859]; GAN (BioGRID) [PMID 26460568]; GATA4 (BioGRID) [PMID 35182466]; GCG (BioGRID) [PMID 30713523]; GLDC (BioGRID) [PMID 34244482]; GPRC5A (BioGRID) [PMID 22939629]; GRB2 (IntAct) [PMID 12577067]; GSPT1 (BioGRID) [PMID 35271311]; GTF2I (BioGRID) [PMID 35831314]; H2AX (IntAct/BioGRID) [PMID 20000738]; HDAC5 (BioGRID) [PMID 21081666]; HDAC6 (BioGRID) [PMID 26643866, 35676659]; HELLS (BioGRID) [PMID 31417184]; HEXIM1 (BioGRID) [PMID 29845934]; HJURP (DIP) [PMID 20080577]; HNRNPH1 (BioGRID) [PMID 26760575]; HNRNPU (DIP) [PMID 20080577]; HSF1 (BioGRID) [PMID 36339263]; HSP90AB1 (BioGRID) [PMID 22939629].
EIF4A1 interacts with HSPA1A (BioGRID) [PMID 32687490]; HSPA1B (BioGRID) [PMID 32687490]; HSPA5 (BioGRID) [PMID 22939629, 36042349]; HSPA7 (BioGRID) [PMID 32687490]; HSPA8 (BioGRID) [PMID 27684187]; HUWE1 (BioGRID) [PMID 25147182]; IBA57 (IntAct/BioGRID) [PMID 28514442, 33961781]; IBTK (IntAct/BioGRID) [PMID 26496610, 28514442, 29395067, 33961781, 35271311]; IGF2BP3 (BioGRID) [PMID 35031058]; ILF2 (BioGRID) [PMID 22939629]; IPO11 (BioGRID) [PMID 29395067]; ITGA4 (BioGRID) [PMID 22623428]; JUN (IntAct) [PMID 25609649]; KAT6A (BioGRID) [PMID 36180891]; KIF14 (BioGRID) [PMID 31586073]; KIF1B (IntAct/BioGRID) [PMID 28514442, 29395067]; KIF1C (BioGRID) [PMID 29395067]; KIF20A (BioGRID) [PMID 31586073]; KIF23 (BioGRID) [PMID 31586073]; L1TD1 (IntAct) [PMID 25702638]; LAGE3 (BioGRID) [PMID 26344197]; LCK (IntAct/BioGRID) [PMID 31980649]; LGALS9 (BioGRID) [PMID 31995728]; LHPP (BioGRID) [PMID 33948363]; LIG4 (BioGRID) [PMID 22990118].
EIF4A1 interacts with LMBR1L (BioGRID) [PMID 31073040]; LMO7 (DIP) [PMID 20080577]; LOXL2 (BioGRID) [PMID 31409639]; LSM12 (BioGRID) [PMID 29395067]; MAD2L2 (BioGRID) [PMID 30154076]; MAEL (BioGRID) [PMID 24189637]; MAGEL2 (BioGRID) [PMID 34265304]; MAP1B (BioGRID) [PMID 35777956]; MAP4K1 (IntAct/BioGRID) [PMID 31980649]; MAPK13 (IntAct) [PMID 19135240]; MAPK6 (IntAct/BioGRID) [PMID 21900206]; MAPT (IntAct) [PMID 26269332, 35063084]; MAT2A (BioGRID) [PMID 35831314]; MCM2 (BioGRID) [PMID 25963833]; MED10 (IntAct) [PMID 15175163]; MED19 (IntAct) [PMID 15175163]; MED26 (IntAct) [PMID 15175163]; MED9 (IntAct) [PMID 15175163]; MEN1 (BioGRID) [PMID 35850772]; MEPCE (BioGRID) [PMID 17643375]; METAP2 (BioGRID) [PMID 35271311]; METTL14 (IntAct/BioGRID) [PMID 29507755]; MOSPD2 (IntAct) [PMID 29858488]; MYC (IntAct/BioGRID) [PMID 17314511, 29467282, 35013218, 36424410]; NAPA (IntAct) [PMID 28877994].
EIF4A1 interacts with NAPG (IntAct) [PMID 28877994]; NBR1 (BioGRID) [PMID 33545068]; NCAPH (BioGRID) [PMID 35271311]; NCBP2 (IntAct) [PMID 32960270]; NDN (IntAct/BioGRID) [PMID 32529326]; NDUFB11 (BioGRID) [PMID 22939629]; NEK2 (BioGRID) [PMID 29863498]; NFKB1 (IntAct) [PMID 25609649]; NFYB (BioGRID) [PMID 26344197]; NGB (BioGRID) [PMID 31405213]; NINL (BioGRID) [PMID 26485645]; NLRP7 (BioGRID) [PMID 33838681]; NPM1 (DIP/BioGRID) [PMID 20080577, 23402259, 35271311]; NR2C2 (BioGRID) [PMID 30463901]; NTRK1 (BioGRID) [PMID 25921289]; NUPR1 (BioGRID) [PMID 32780723]; OBSL1 (BioGRID) [PMID 24711643]; OGT (BioGRID) [PMID 32994395]; ONECUT1 (BIND) [PMID 14988562]; OTUB1 (IntAct) [PMID 26752685]; OTUD6B (BioGRID) [PMID 27864334]; PABPC1 (IntAct/DIP/BioGRID) [PMID 9548260, 20133758, 29395067, 35271311]; PABPC4 (BioGRID) [PMID 29395067, 35831314]; PAIP1 (IntAct/BioGRID/HPRD) [PMID 9548260]; PAK4 (IntAct) [PMID 29100370].
EIF4A1 interacts with PDCD4 (IntAct/DIP/BioGRID) [PMID 17053147, 17353931, 18296639, 19204291, 22586265, 24413684 and 3 more]; PDZD8 (BioGRID) [PMID 35271311]; PGR (IntAct) [PMID 33846359]; PHB1 (BioGRID) [PMID 27025967]; PHGDH (IntAct) [PMID 28877994]; PIH1D1 (BioGRID) [PMID 28515276]; PINK1 (BioGRID) [PMID 31300519]; PLEKHA4 (BioGRID) [PMID 31091453]; PLEKHA7 (IntAct) [PMID 28877994]; PLPPR4 (HPRD) [PMID 16169070]; PNPT1 (BioGRID) [PMID 26344197]; PPIA (BioGRID) [PMID 25678563]; PPME1 (BioGRID) [PMID 35831314]; PPP2CA (BioGRID) [PMID 35831314]; PPP2R1A (IntAct/BioGRID) [PMID 15761952, 19293187, 35831314]; PRC1 (BioGRID) [PMID 31586073]; PRKCZ (BioGRID) [PMID 29491746]; PRKDC (DIP) [PMID 20080577]; PRKN (BioGRID) [PMID 32929329, 35256949, 35509820]; PRMT1 (BioGRID) [PMID 18700728, 34728620]; PRMT5 (BioGRID) [PMID 33020149]; PRPF8 (BioGRID) [PMID 28515276]; PRRC2A (BioGRID) [PMID 29395067, 35271311]; PRRC2B (BioGRID) [PMID 29395067]; PRRC2C (BioGRID) [PMID 29395067].
EIF4A1 interacts with PSMD11 (BioGRID) [PMID 35831314]; PSPC1 (BioGRID) [PMID 35271311]; PTEN (BioGRID) [PMID 18307411]; PYCR1 (BioGRID) [PMID 35271311]; RACK1 (BioGRID) [PMID 35271311]; RAD21 (BioGRID) [PMID 22145905]; RAF1 (IntAct) [PMID 37045861]; RAN (IntAct) [PMID 29748336]; RARA (BioGRID) [PMID 23402259, 35271311]; RBBP4 (DIP) [PMID 20080577]; RBBP7 (DIP) [PMID 20080577]; RBFOX2 (BioGRID) [PMID 34133714]; RBM39 (BioGRID) [PMID 28302793]; RBM4 (IntAct/DIP) [PMID 17284590, 22678294]; RBM42 (BioGRID) [PMID 35271311]; RBM45 (IntAct/BioGRID) [PMID 26979993]; RBM8A (BioGRID) [PMID 35271311]; RBX1 (BioGRID) [PMID 30349055]; RC3H1 (BioGRID) [PMID 30209976]; RC3H2 (BioGRID) [PMID 30209976]; RCC2 (BioGRID) [PMID 35831314]; RECQL4 (BioGRID) [PMID 29229926]; RIOK1 (BioGRID) [PMID 21081503]; RIPPLY3 (IntAct) [PMID 35914814]; RPAP3 (BioGRID) [PMID 17643375].
EIF4A1 interacts with RPL19 (BioGRID) [PMID 22939629]; RPL5 (BioGRID) [PMID 35271311]; RPL8 (BioGRID) [PMID 22939629]; RPLP0P6 (BioGRID) [PMID 22939629]; RPN1 (IntAct) [PMID 28877994]; RPP25L (IntAct/BioGRID) [PMID 28514442, 33961781]; RPRD1B (IntAct) [PMID 28877994]; RPS16 (BioGRID) [PMID 35271311]; RPS26 (BioGRID) [PMID 22939629]; RPS4X (BioGRID) [PMID 35271311]; RPSA (IntAct/BioGRID) [PMID 22939629, 28877994]; RPTOR (BioGRID) [PMID 25940091]; RRBP1 (IntAct) [PMID 28877994]; RRP1B (IntAct) [PMID 20926688]; RSPRY1 (IntAct) [PMID 28877994]; RUVBL1 (DIP) [PMID 20080577]; RUVBL2 (DIP) [PMID 20080577]; S100A2 (BioGRID) [PMID 35831314]; SAFB (IntAct) [PMID 28877994]; SDC4 (IntAct) [PMID 28877994]; SDHA (BioGRID) [PMID 22939629]; SEC13 (IntAct) [PMID 28877994]; SEC23A (IntAct) [PMID 28877994]; SEC23B (IntAct) [PMID 28877994]; SEC24C (IntAct) [PMID 28877994].
EIF4A1 interacts with SEH1L (IntAct) [PMID 28877994]; SEMA7A (IntAct) [PMID 28877994]; SEPHS1 (IntAct) [PMID 28877994]; SEPTIN2 (IntAct) [PMID 28877994]; SEPTIN7 (IntAct) [PMID 28877994]; SERPINH1 (IntAct) [PMID 28877994]; SET (IntAct) [PMID 28877994]; SETD1A (IntAct) [PMID 28877994]; SF1 (IntAct) [PMID 28877994]; SFPQ (IntAct) [PMID 28877994]; SGF29 (IntAct) [PMID 28877994]; SGTA (IntAct) [PMID 28877994]; SH3GL1 (IntAct) [PMID 28877994]; SH3GL3 (IntAct/BioGRID) [PMID 31980649]; SH3KBP1 (IntAct) [PMID 28877994]; SH3RF2 (BioGRID) [PMID 24130170]; SHKBP1 (IntAct) [PMID 28877994]; SIPA1L3 (IntAct) [PMID 28877994]; SIRT7 (BioGRID) [PMID 22586326]; SLBP (IntAct) [PMID 28877994]; SMN1 (IntAct) [PMID 28877994]; SMN2 (IntAct) [PMID 28877994]; SMTN (IntAct) [PMID 28877994]; SNAI1 (BioGRID) [PMID 29331416]; SNRNP70 (IntAct) [PMID 28877994].
EIF4A1 interacts with SNW1 (IntAct) [PMID 20467437, 28877994]; SNX9 (IntAct) [PMID 28877994]; SORBS1 (IntAct) [PMID 28877994]; SORBS2 (IntAct) [PMID 28877994]; SOX2 (BioGRID) [PMID 21280222, 34732716]; SPATS2 (BioGRID) [PMID 35271311]; SPDL1 (BioGRID) [PMID 30258100]; SPINT1 (IntAct) [PMID 28877994]; SPRTN (BioGRID) [PMID 33567341]; SPTAN1 (IntAct) [PMID 28877994]; SPTBN1 (IntAct) [PMID 28877994]; SQSTM1 (IntAct/BioGRID) [PMID 28877994, 33545068]; SRC (IntAct) [PMID 28877994]; SRP19 (BioGRID) [PMID 35271311]; SRP68 (BioGRID) [PMID 35271311]; SRP72 (BioGRID) [PMID 35271311]; SRP9 (BioGRID) [PMID 35271311]; SRRM2 (IntAct/BioGRID) [PMID 16159877, 28877994]; SRRT (IntAct) [PMID 28877994]; SRSF10 (BioGRID) [PMID 34316707]; SSR1 (IntAct) [PMID 28877994]; STAU1 (BioGRID) [PMID 23125841, 30948266]; STOML2 (IntAct) [PMID 28877994]; STON2 (IntAct) [PMID 28877994]; STUB1 (BioGRID) [PMID 36108743].
EIF4A1 interacts with SUMO2 (BioGRID) [PMID 32786267]; SUN2 (IntAct) [PMID 22555292]; SWSAP1 (IntAct) [PMID 31665741]; TDRD3 (BioGRID) [PMID 29395067]; TFCP2 (BioGRID) [PMID 31501420]; TLN1 (BioGRID) [PMID 35831314]; TMEM43 (BioGRID) [PMID 22939629]; TMPO (BioGRID) [PMID 28902428]; TNFAIP8L1 (BioGRID) [PMID 35152003]; TNKS (BioGRID) [PMID 29604130]; TOP3B (BioGRID) [PMID 29395067]; TPT1 (IntAct) [PMID 27607350]; TRAP1 (BioGRID) [PMID 24113185]; TRIM25 (BioGRID) [PMID 29117863]; TRIM28 (BioGRID) [PMID 29955894]; TRIM67 (BioGRID) [PMID 36215168]; TRIP4 (BioGRID) [PMID 35271311]; U2AF2 (BioGRID) [PMID 26641092]; UBE2M (BioGRID) [PMID 28581483]; UBE2O (BioGRID) [PMID 36273042]; UBE3A (IntAct/BioGRID) [PMID 22645313, 29426014]; UBR5 (BioGRID) [PMID 32867711]; UCHL3 (BioGRID) [PMID 30559450]; UCHL5 (BioGRID) [PMID 21800051]; UFL1 (BioGRID) [PMID 32807901].
EIF4A1 interacts with UNK (BioGRID) [PMID 25737280]; UPF1 (BioGRID) [PMID 29395067]; UPF2 (BioGRID/HPRD) [PMID 11073994]; UQCRFS1 (BioGRID) [PMID 22939629]; USP10 (BioGRID) [PMID 29395067]; USP15 (BioGRID) [PMID 32671073]; VAT1 (BioGRID) [PMID 35831314]; VCAM1 (IntAct/BioGRID) [PMID 19738201, 22623428]; VCP (BioGRID) [PMID 35562734]; VDAC3 (BioGRID) [PMID 22939629]; VIRMA (BioGRID) [PMID 29507755]; WDR77 (BioGRID) [PMID 33020149]; WWP2 (BioGRID) [PMID 25071155, 31048545]; XRCC5 (DIP) [PMID 20080577]; XRCC6 (DIP/BioGRID) [PMID 20080577, 30585729]; YAP1 (BioGRID) [PMID 31501420]; YBX1 (IntAct) [PMID 23986595]; YTHDF1 (BioGRID) [PMID 34133714]; YTHDF3 (BioGRID) [PMID 29395067]; YWHAZ (IntAct) [PMID 15161933]; ZBTB43 (BioGRID) [PMID 22939629]; ZBTB7A (BioGRID) [PMID 26446488]; ZC3H7A (BioGRID) [PMID 30995489]; ZC3HAV1 (IntAct) [PMID 23023399]; ZRANB1 (BioGRID) [PMID 35944360].
EIF4A1 interacts with ZUP1 (BioGRID) [PMID 29563501].
EIF4A1 is in a complex with EIF4E (IntAct/CORUM) [PMID 9878069, 14681455, 17097148, 18651095, 19239892, 29169064]; EIF4G1 (IntAct/CORUM) [PMID 9878069, 14681455, 17097148, 18443631, 18651095, 19239892 and 1 more]; EIF4G3 (IntAct) [PMID 14681455, 17097148, 18443631, 18651095, 19239892, 29169064]; MKNK1 (CORUM) [PMID 9878069]; PPME1 (CORUM) [PMID 15761952]; PPP2CA (CORUM) [PMID 15761952]; PPP2R1A (CORUM) [PMID 15761952]; PPP2R1B (CORUM) [PMID 15761952].